Compound: BENZOYL PEROXIDE
Species: Homo sapiens
Database: DSigDB
Evidence: PubChem bioassay activity

Targets (2):
- GNAI1 (G protein subunit alpha i1)
- RGS12 (regulator of G protein signaling 12)
